renal hypomagnesemia 7, with or without dilated cardiomyopathy
Rattus norvegicus, Alliance of Genome Resources disease annotations

A hypomagnesemia characterized by renal salt wasting resulting in hypomagnesemia with secondary effects such as hypokalemia or hypocalcemia that has material basis in heterozygous mutation in the RRAGD gene on chromosome 6q15.

Identifier: DOID:0060972
Synonyms: HOMG7; RRAGD-RELATED CONDITION
Parent terms: is a autosomal dominant disease; is a primary hypomagnesemia; is a renal tubular transport disease
Evidence codes: IEA electronic annotation

Associated genes (1):
- Rragd (Ras-related GTP binding D): implicated via orthology, IEA based on RRAGD (Hsa)
